Gene list: PMC8494348-pone.0257161.s002.xlsx-D20-OXT Ext OXT ext-NOT ext-Gene Name NR4A2
Species: Homo sapiens
Database: Enrichr library Rummagene transcription factors
Study: PMC8494348
Set type: gene sets mined from supplementary tables of open-access papers
Resource: https://rummagene.com/

Genes (28):
ABHD17B, AGR3, ALOX15B, BHMT2, CDHR5, CDK1, CDKN3, CWH43, DEUP1, DNAH7, ECT2, FAM227A, FANK1, FBXO43, INSL5, LRBA, MALRD1, PIGW, PTPDC1, RP1, SLC1A7, STMND1, SYDE2, THSD7A, TMC2,
TMEM35B, TOGARAM2, TRPM5
